# Central memory CD8+ T cell, Spleen

Organism: Homo sapiens
Source: CellMarker 2.0
Tissue: Spleen
Condition: normal

Marker genes (10):
- CCR7 (C-C motif chemokine receptor 7): experiment (PMID 32351704)
- LEF1 (lymphoid enhancer binding factor 1): experiment (PMID 32351704)
- MAL (mal, T cell differentiation protein (MAL blood group)): experiment (PMID 32351704)
- MYC (MYC proto-oncogene, bHLH transcription factor): experiment (PMID 32351704)
- NOSIP (nitric oxide synthase interacting protein): experiment (PMID 32351704)
- RCAN3 (regulator of calcineurin 3): experiment (PMID 32351704)
- SELL (selectin L): experiment (PMID 32351704)
- SOCS3 (suppressor of cytokine signaling 3): experiment (PMID 32351704)
- TCF7 (transcription factor 7): experiment (PMID 32351704)
- TSHZ2 (teashirt zinc finger homeobox 2): experiment (PMID 32351704)

Cell Ontology: CL:0000907
Papers: Single-cell RNA sequencing reveals the heterogeneity of liver-resident immune cells in human. Cell discovery 2020 (PMID 32351704)
